Gene list: laryngeal neoplasms
Species: Homo sapiens
Database: Harmonizome dataset GAD Gene-Disease Associations
Set type: disease
Association: gene-disease associations curated from genetic association studies
Measurement: genetic association by data aggregation from genome-wide association and other genetic association studies

Genes (12):
ADH1C CYP1A1 ERCC1 ERCC2 ERCC4 ERCC5 ERCC6 GSTM1 GSTT1 RAD23B XPA XPC
